# phosphatidylcholine biosynthetic process

Organism: Homo sapiens
Source: miEAA, miRPathDB GO Biological process mature

microRNAs (1):
hsa-miR-135a-5p
